Gene list: PMC5983574 F1
Species: Homo sapiens
Database: Enrichr library PFOCR Pathways 2023
Study: PMC5983574
Set type: genes read from a pathway figure of a published paper
Resource: https://pfocr.wikipathways.org/

Genes (12):
- DSG3 (desmoglein 3)
- FGFR1 (fibroblast growth factor receptor 1)
- CDH2 (cadherin 2)
- STAT3 (signal transducer and activator of transcription 3)
- EGFR (epidermal growth factor receptor)
- CXCL9 (C-X-C motif chemokine ligand 9)
- GAL (galanin and GMAP prepropeptide)
- HGF (hepatocyte growth factor)
- MMP9 (matrix metallopeptidase 9)
- CXCR3 (C-X-C motif chemokine receptor 3)
- CDH1 (cadherin 1)
- MMP2 (matrix metallopeptidase 2)
